Organism: Homo sapiens
Source: Enrichr library GO Biological Process 2026
Set type: genes annotated to a Gene Ontology biological process
Resource: http://www.geneontology.org/

Genes (9):
ATXN2 RBFOX1 RTRAF YBX1 SIDT2 SIDT1 NXF2 CKAP5 HNRNPA2B1

Gene set: Nucleic Acid Transport (GO:0050657)
